Organism: Caenorhabditis elegans
Source: WormEnrichr library GO Biological Process 2018
Set type: genes annotated to a Gene Ontology biological process

Genes (12):
- spdl-1 (Spindly-like protein spdl-1)
- rod-1 (Kinetochore-associated protein rod-1)
- emb-30 (Abnormal embryogenesis protein 30)
- C06A8.6 (U2A'/phosphoprotein 32 family A C-terminal domain-containing protein)
- ndc-80 (Kinetochore protein ndc-80)
- apc-11 (Anaphase-promoting complex subunit 11)
- gfi-3 (Protein gfi-3)
- knl-3 (Kinetochore NuLl)
- cyb-3 (G2/mitotic-specific cyclin-B3)
- sds-22 (Protein phosphatase 1 regulatory subunit SDS22 homolog)
- such-1 (Suppressor of spindle checkpoint defect 1)
- nish-1 (PX domain-containing protein)

Set: positive regulation of mitotic sister chromatid separation (GO:1901970)
